Transcription factor: ZNF385B (zinc finger protein 385B)
Species: Homo sapiens
Database: ChEA3 tissue library, all tissues
Content: genes co-expressed with the factor in samples of this tissue

Co-expressed genes (300):
AR TRGV9 TDRD1 SPTBN2 KLK2 CACNA1B VSNL1 ATP2B2 SNAP25 SLC12A5 SYN2 PRKCZ PRAC1 NKX3-1 SPON2 PACSIN1 DIRAS2 KCNJ9 CAMK2A PHYHIP CHN1 GABRD SV2B PPP2R2C SLC17A7
FAIM2 OR52T1P NAPB GRIN1 KCNC1 EEF1A2 TPPP ATP1A3 KIF5A CPLX2 DNM1 SNAP91 NCDN KCNT1 FAM163B BSN CPLX1 CAMK2B KCNA2 CHRM1 RAP1GAP TUBB4A RIMS3 RASGRF1 ADAM11
LGI3 SNCB SPTBN4 PRUNE2 KCNQ2 TMEM151B STX1B RPH3A HPCAL4 DLG2 SYT1 PPFIA4 DNAJC6 SLC6A17 LYNX1 MAPK8IP2 SLC8A2 PRKAR1B GABRA1 SCAMP5 NDRG2 UNC13A TEF SYN1 CADM3
MTURN ASPNAT ZNF648 PNMA8B CAMKK2 DLG4 SCN2B DLGAP1 FBXL16 PREPL B3GAT1 AK5 PSD HPCA SCN1B NGEF NDRG4 RAPGEF5 ADAM22 CEND1 STXBP1 MAPRE3 ZNF365 SYP KIF1A
TM7SF2 KCNS1 LMTK2 SYNGR1 HOXB13 CHD5 SULT4A1 CCK SLC25A23 CABP1 CA11 ATP2B3 CADPS2 SLC6A7 BRSK1 KLC2 COBL MAP1A RAB3A CAP2 PHF24 KNDC1 GABBR1 GPRIN2 SLC25A27
NRGN HPSE2 DOCK3 SYNPR IDS PRRT2 RP5-1187M17.10 HAPLN4 KCNA1 SLC1A2 OLFM1 RAPGEF4 KCNJ4 C1orf116 GNAO1 CLSTN3 CLIP3 AGAP2 ABCA2 JPH3 CALM3 IQSEC3 SCN2A RAB6B NAP1L2
GABRG2 SLC6A1 ATP1A2 KCNH3 ACP3 ABCA3 NRXN2 GABRA4 SERPINI1 NPTXR RBFOX1 NCS1 MTUS1 GRIN2A GRIN2C PCDHGC5 HCN2 SFTPA2 TCEA3 DIRAS1 SEPTIN4 NPTX1 DNM3 ATP8A1 DDN
SCN4B SEPTIN5 KIAA0513 CBLN3 GOT1 WNK2 GAS7 LONRF2 UNC5A SYT7 PRRT1 B4GAT1 PLEKHB1 CAMK2N1 YWHAG EPB41L1 DOP1B SCN8A SNPH CRTC1 ZNF214 PRKCE VAMP2 GABARAPL1 PAQR6
KCNC2 PDZD4 WASF3 CPNE6 ZFYVE9 IL17RD TMOD2 ADGRB2 PPIAP7 CACNB4 KCNC3 TMEM59L SRY TMEM179 CASKIN1 ADCY1 CLCN4 BCAM GALNT17 CA10 ATP2C1 ZIC4 OGDHL CACNG3 CADM2
LNX1 NXPH3 DTNA HRH3 FBXO41 RUNDC3A CALM1 FAM131B GPR158 SLC22A17 SYT2 PEX5L MCF2L CDK5R2 HIPK2 LRTM2 RTN3 ARHGAP6 SRCIN1 PITPNM3 ADGRL1 EPHA4 PRKCG ATP9A TMEM178A
PSD3 YWHAH NFIX GABRB2 ST6GALNAC3 HTR5A ANKRD24 RP11-810K23.10 KCNF1 APLP1 ARPP21 PNMA3 TSPAN7 PPP3R1 MPPED1 GLS2 ARHGEF25 SFTPB MYRIP RERE MAPK8IP1 TIAM1 HOMER2 ARNT2 SFTPA1
CNTNAP1 NUMA1 GRM4 TCEAL6 MBP RHOBTB2 FBXO2 SIM2 ACACA CDH22 DRP2 FOXA1 APBB1 RAB11FIP4 CARNS1 DYNC1I1 SH3GL2 STXBP5L ARFGEF3 ENC1 KCND2 ATP1B1 MYO6 DYNLL2 ECPAS
